GABA catabolic process
Aspergillus nidulans FGSC A4, Gene Ontology annotations

The chemical reactions and pathways resulting in the breakdown of gamma-aminobutyric acid (GABA).

Identifier: GO:0009450
Synonyms: 4-aminobutanoate catabolic process; 4-aminobutanoate catabolism; 4-aminobutyrate catabolic process; 4-aminobutyrate catabolism; GABA catabolism; gamma-aminobutyric acid breakdown
Parent terms: is a amino acid catabolic process; is a non-proteinogenic amino acid catabolic process
Aspect: biological process
Evidence codes: IBA biological aspect of ancestor; IEA electronic annotation

Genes annotated directly (1):
- ANIA_03829 (NAD-dependent succinate-semialdehyde dehydrogenase): involved in, IBA; IEA

Genes annotated directly: involved in, IBA (7):
ANIA_01541, ANIA_01585, ANIA_04050, ANIA_04820, ANIA_07315, ANIA_10011, gatA
